# regulation of cyclin-dependent protein serine/threonine kinase activity

Organism: Candida albicans SC5314
Source: Gene Ontology annotations
Aspect: biological process
Evidence codes: IEA electronic annotation; IGI genetic interaction; IMP mutant phenotype

Any process that modulates the frequency, rate or extent of cyclin-dependent protein serine/threonine kinase activity.

Genes annotated directly (2):
- CCN1 (Ccn1p): acts upstream of or within, IGI with SGD:S000004812, SGD:S000006177, SGD:S000000038 PMID:7830719; IMP PMID:17765684; IEA
- HGC1 (cyclin): acts upstream of or within, IMP PMID:17765684

Genes annotated directly: acts upstream of or within, IEA (8):
CAALFM_C302720WA, CLG1, CLN3, PCL1, PCL2, PCL5, PCL7, PHO80

Further genes annotated to more specific terms (1):
TFB3

Identifier: GO:0000079
Synonyms: regulation of CDK activity
Parent terms: is a regulation of protein serine/threonine kinase activity
Child terms with annotated genes: positive regulation of cyclin-dependent protein serine/threonine kinase activity (1)
